GO term: zinc ion binding
Species: Macaca mulatta
Database: Gene Ontology annotations
Description: Binding to a zinc ion (Zn).
Identifier: GO:0008270
Synonyms: zinc binding; Zn binding
Parent terms: is a transition metal ion binding
Aspect: molecular function
Evidence codes: IBA biological aspect of ancestor; IEA electronic annotation; ISS sequence or structural similarity

Genes annotated directly (7):
- CRIP1 (cysteine rich protein 1): enables, IBA; IEA; ISS
- TIMP3 (TIMP metallopeptidase inhibitor 3): enables, ISS
- DPEP1 (dipeptidase 1): enables, IEA; ISS
- SOD1 (superoxide dismutase 1): enables, IEA; ISS
- MT1E (metallothionein 1E): enables, ISS
- MT1G: enables, ISS
- MME (membrane metalloendopeptidase): enables, IEA; ISS

Genes annotated directly: enables, IEA (712):
PTPN1, SLC39A4, NEIL1, NR1I3, ERICH3, NR1H2, RAG2, SKI, F7EGV7, CPA3, ZNF385C, ZCCHC10, GATA6, POLR3A, NSD1, PTPRG, CPE, RNF217, PTGR3, TRIM67, A0A5F8AFW1, ZNHIT1, LCN1, VAT1, TRIM42,
DBF4, MMP28, ZMYM3, ZNF385A, RGN, ZCCHC24, EP300, ZDBF2, CA2, MARCHF2, RTL4, HNF4G, CA11, MYT1L, AGTPBP1, NR2E3, TRIP4, LNPEP, KDM1B, NR2C1, FBXL19, NR1D2, LOC693283, TRAF1, USP33,
NPEPPS, BMP1, PRIM1, THRB, TRPS1, KAT6A, APOBEC3F, TCEA3, TES, MMP2, TRIM13, MSRB3, ZSWIM6, ADAT2, ANAPC11, TRIM44, ZFR, KAT7, LHX1, LMCD1, A0A5F7Z8Z3, UBR2, TET1, TCEA1, GATA5,
PHC2, MBD1, PRKCB, POLR3B, MMP16, DNAJC21, USP13, ASTL, TTF2, ENPP7, APOBEC1, RARG, ALKBH8, CA12, S100B, KDM2B, A0A5F7Z7S6, MARCHF7, POLR1A, MARCHF6, APIP, SPG7, PRICKLE1, TRIM71, TRIM38,
ZFHX4, CXXC4, TIMP1, ADAMTS2, A0A5F7ZWL7, IFIH1, MARCHF9, USP20, BIRC2, ZFAND2A, ZSWIM9, USP44, TRIM37, TRIM46, CA8, NAPEPLD, MYT1, TRIT1, PGLYRP4, DYTN, KMT2B, PPARA, AEBP1, APOBEC3G, UBR1,
TAB3, USP51, MMP27, PIAS3, RNF7, FBXO40, DBF4B, TNFAIP3, ZNHIT6, CPA2, PHF5A, PPARD, LOC106995677, TRAF4, DHH, TRIM39, AICDA, RNF144A, MARCHF5, MMP21, SIAH1, CAD, MMP3, TRAF7, ZNHIT3,
RAG1, A0A5F8A5A2, ZSWIM1, RBX1, PRICKLE2, NFX1, PHC1, TRIM4, ZDHHC20, ZMYND8, IL11RA, RNF4, CA9, SQSTM1, ADAMTS20, APOBEC3A, TRIML2, SAP30L, SMAD3, EHMT2, TRIM72, UBR5, TET3, TRIM34, PRIMPOL,
TRIM6, A0A5F7ZPG5, PIAS1, KMT2A, AARS1, MMP9, RBBP6, ZFAND3, CXXC5, CPA6, TARS1, BLM, ZBTB48, LACTB2, TRIM59, PGLYRP2, NR2F1, TRIM3, CYLD, AOPEP, ESR2, LOC712294, PGLYRP1, TAB2, TRIM66,
ZCCHC14, CALB1, ZNF512B, LTA4H, SF3A2, ZCWPW1, MARCHF11, A0A5F7ZV64, TET2, ADA2, DCTD, SNCA, RNF41, RNF146, RNF145, A0A5F7ZDG8, ENPP5, LOC693602, AFG3L2, PHC3, ANKIB1, CDADC1, RXRG, A0A5F8AGL5, LVRN,
EPRS1, TNFSF10, ZCCHC9, ESRRG, ZSWIM4, TRHDE, LANCL1, CPM, CPB2, IKZF4, APEX2, ADAMTS8, BLVRA, KCNH7, BRCA1, TRAF2, ZCCHC8, LHX5, SEC23A, L3MBTL2, ADAMTS15, CLPX, AGBL5, PNMA3, TRIP12,
PDZRN3, MMP7, F7FBW6, TRIM11, GATA1, ACMSD, ARIH2, TADA2A, NSMCE2, ZNHIT2, EGR1, UPF1, ZNF385B, MORC2, TRIM35, TRAF3, YPEL2, TNKS, SOBP, CPSF4, TRIM15, ZCRB1, EARS2, LTN1, CXXC1,
GTF2H2, A0A5F8AR17, CPD, TRAF5, NR1I2, MIB2, OTUD7A, CRBN, ARK2C, ZRANB3, OTUD7B, A0A5F7ZX02, ZFAND2B, MT3, HDAC6, POLR1H, TRIM41, ZMYM6, PLA2G15, NR3C2, ZNF318, TCEA2, TRIM21, ZMAT5, ADAMTS5,
YPEL4, CA10, NR2F6, MBTD1, ZC3HC1, PRKCA, SIRT2, ZMAT1, GATA3, TRIM32, ISCU, UBR4, MARCHF10, ADA, ESRRA, MEP1A, RNPEPL1, MMP25, DTNB, L3MBTL4, S100A6, ZCCHC2, SMPD1, ZACN, TRIM63,
CA1, MMP19, YPEL1, ADAMTS4, TRIM47, HHIP, RC3H1, GLRA1, AR, ADAMTS1, TRIM2, MMP8, CPZ, GATA4, DTX4, ACER3, TRIM68, PRICKLE4, SORD, GATAD2B, TRAF6, THAP11, LOC718749, NANOS1, SF3A3,
RBM4B, ZCCHC17, MMP24, MMP14, POLR1B, AGBL3, MATR3, NEIL2, ZPR1, ERAP2, TRIM58, CPA4, YPEL3, D2HGDH, CHURC1, ZCCHC4, KDM4C, TRIM54, A0A5F8A7E5, BEND5, TRIM28, XAF1, MMP26, UBA5, PHF2,
TRIM16, AIRE, MMP1, ZSWIM2, CRYZ, TRIM45, TRIM26, RBM20, PDXK, ZNF875, TRIM55, TUT7, TLL1, NBR1, HIF1AN, ZNF407, LOC721718, CA5A, MAP3K1, ZGRF1, MTR, RGS22, ZCCHC13, MID1, ZGLP1,
PHF8, FBXO30, TRIM33, NANOS3, MPI, ENPEP, LOC713490, GCM1, ZCWPW2, MMP23, ZMAT3, ESR1, PITRM1, CA13, ZNF593, ZNF276, SREK1IP1, A0A5F8ARJ5, RNF151, TLL2, COMMD3, BSPRY, ST18, DNMT1, TRIM17,
VAT1L, KDM2A, NEIL3, PRKN, POLR3K, ZNF638, NR1D1, TRIM27, NR1H3, PGR, RNF19A, PIAS4, APOBEC3C, SETDB1, AGBL2, PEX2, PRICKLE3, TK1, TRIM52, DTNA, ITPR3, MSRB2, PML, CA14, A0A5F8ALL2,
F7GGJ1, UBR7, RPP21, PIAS2, ZFAND1, ALAD, TRIM40, KDM5B, CD4, MMP13, L3MBTL1, CA7, SIRT3, NAALADL1, MORC3, VDR, A0A5F8AGV2, OIP5, NR5A2, RORC, SIRT5, USP45, SHH, RCHY1, LHX4,
CA5B, ZMIZ2, MMP10, KDM5A, RNF125, SMPDL3A, CNBP, SUV39H2, RTN4IP1, CPXM2, MARCHF3, RNF31, GTF2B, MIS18A, SUV39H1, ZMYM5, TRIM29, ZCCHC7, RXRA, SF1, RNF144B, SETMAR, NR5A1, MSRB1, LIG3,
ZMYM1, SLU7, LOC695887, HERC2, MDM2, TRIM10, GLO1, MYCBP2, NR6A1, TRIM23, PGLYRP3, TRIM62, RNF2, USP16, GATA2, CPB1, ESRRB, NR3C1, A0A5F7ZRN1, SUPT4H1, MMP20, MEFV, RABGGTA, RNF216, ANPEP,
TRIM7, WT1, ZZEF1, A0A5F7ZBV9, RNF139, ZFAND4, ZNF343, NR2C2, ECE1, USP39, ZNF830, RABGEF1, IDE, TRIM56, CPA5, A0A5F7ZZ89, ADAMTS9, NT5E, A0A5F7ZAM3, AARS2, ZMYM4, USP3, CA4, LOC693908, RNF19B,
RICTOR, SAMHD1, TRIM65, RASGRP1, ZC3H13, ZNF711, IGHMBP2, COQ4, TRIM9, RNF24, FBXO11, MMP17, RORA, ZMYM2, A0A5F8ACK1, ZSWIM5, DNPEP, ESCO1, ZSWIM8, KDM7A, S100A5, NOAZFP, YPEL5, MEP1B, ENPP3,
ZMPSTE24, RXRB, A0A5F7ZKA1, CPO, PARP1, TRIM22, NR2E1, PEX12, CUL9, BHMT2, ATXN7L3, LOC716637, NR4A3, ZMAT4, NR1H4, GALT, NR2F2, CA3, PEX10, TUT4, USP22, LIN28B, A0A1D5QZ54, UBR3, BBOX1,
DMD, ZMIZ1, SIAH2, CIZ1, ZFHX2, RNF14, CPA1, MARCHF4, ZFAND5, A0A5F8ALF4, TADA2B, SETDB2, BRAP, ZNF622, TRIM14, TRIM36, HLTF, ZCCHC3, ZSWIM3, DPP3, RNPEP, ZFAND6, A0A1D5R8E6, DNLZ, RARB,
DTX2, TMEM131L, RABIF, ZMYND11, TRIM5, MID2, TRIM24, ZFPL1, POLR2I, EHMT1, L3MBTL3, MORC4, KCMF1, THRA, SRSF7, DRP2, ZMAT2, TRIM50, USP49, NR4A2, UTRN, ARIH1, LHX3, ZNF346, ERI2,
A0A5F8A103, HNF4A, A0A5F7ZY91, ERAP1, PI4K2B, RORB, A0A5F7ZIA3, PAM, MMP12, DTX1, AGBL1, WBP4, CA6, MMP15, MARCHF8, KDM5C, UHRF1, TOP3A, SNRPC, TRIM77, ZZZ3, LOC106993426, THAP1, CDA, PRKCG,
APOBEC3B, ZSWIM7, IKZF5, PPARG, CREBBP, ACE, ZNF589, NR4A1, POLE, KDM4A, FNTB, MARCHF1, SIRT4, ZNF385D, PTER, APOBEC3H, SCAPER, NFXL1, A0A5F7ZZ33, RARA, CPN1, USP5, F7DJJ3, SEC23B, ZFR2,
RNF207, F7H1L5, MMP11, MIB1, POLR2L, CPXM1, ZNF512, GCH1, NANOS2, A0A1D5QZW7, A0A5F8A0F8, TRIM60

Genes annotated directly: enables, IEA; IBA (10):
- RPS29 (ribosomal protein S29)
- ADH5 (alcohol dehydrogenase 5 (class III), chi polypeptide)
- SEC24C (SEC24 homolog C, COPII coat complex component)
- CHORDC1 (cysteine and histidine rich domain containing 1)
- ENPP2 (ectonucleotide pyrophosphatase/phosphodiesterase 2)
- SEC24B (SEC24 homolog B, COPII coat complex component)
- SEC24D (SEC24 homolog D, COPII coat complex component)
- GDA (guanine deaminase)
- SEC24A (SEC24 homolog A, COPII coat complex component)
- RIGI (RNA sensor RIG-I)

Genes annotated directly: enables, IBA; IEA (10):
- HRG (histidine rich glycoprotein)
- ADH4 (alcohol dehydrogenase 4 (class II), pi polypeptide)
- QPCTL (glutaminyl-peptide cyclotransferase like)
- LOC100424103
- DHX58 (DExH-box helicase 58)
- QPCT (glutaminyl-peptide cyclotransferase)
- ADH1A2 (alcohol dehydrogenase 1A2 (class I), alpha polypeptide)
- ADH6 (alcohol dehydrogenase 6 (class V))
- ADH1B (alcohol dehydrogenase 1B (class I), beta polypeptide)
- ITGB1BP2 (integrin subunit beta 1 binding protein 2)

Genes annotated directly: enables, IBA (6):
LOC106995642, LITAFD, CDIP1, CBWD3, TMEM163, LITAF
